congenital multicore myopathy with external ophthalmoplegia
Homo sapiens, GenCC gene-disease validity submissions

Identifier: MONDO:0009712

Genes (1):
- RYR1 (ryanodine receptor 1): strong (autosomal recessive, Genomics England PanelApp); definitive (autosomal recessive, G2P) PMID:20839240; supportive (autosomal recessive, Orphanet) PMID:12719381 PMID:16380615
